# GO0090382 phagosome maturation

Organism: Homo sapiens
Source: miEAA, miRWalk GO mature

microRNAs (38):
- hsa-let-7a-5p
- hsa-let-7b-5p
- hsa-let-7c-3p
- hsa-miR-1-3p
- hsa-miR-124-3p
- hsa-miR-125a-3p
- hsa-miR-128-3p
- hsa-miR-130b-3p
- hsa-miR-132-3p
- hsa-miR-155-5p
- hsa-miR-15b-5p
- hsa-miR-16-5p
- hsa-miR-181a-5p
- hsa-miR-18a-3p
- hsa-miR-192-5p
- hsa-miR-196a-5p
- hsa-miR-19b-3p
- hsa-miR-215-5p
- hsa-miR-218-5p
- hsa-miR-221-3p
- hsa-miR-26a-5p
- hsa-miR-26b-5p
- hsa-miR-30a-5p
- hsa-miR-30c-5p
- hsa-miR-3200-3p
- hsa-miR-320a-3p
- hsa-miR-324-3p
- hsa-miR-335-5p
- hsa-miR-361-5p
- hsa-miR-374b-5p
- hsa-miR-421
- hsa-miR-423-3p
- hsa-miR-423-5p
- hsa-miR-503-5p
- hsa-miR-769-3p
- hsa-miR-877-3p
- hsa-miR-9-5p
- hsa-miR-98-5p
